# Autosomal Recessive Dyskeratosis Congenita 7

Organism: Rattus norvegicus
Source: Rat Genome Database disease ontology annotations
Evidence codes: ISO sequence orthology

Genes annotated directly (1):
- Acd (ACD, shelterin complex subunit and telomerase recruitment factor): ISO from ClinVar PMID:25205116

Identifier: DOID:9008958
Synonyms: DKCB7
Parent terms: is a Autosomal Recessive Dyskeratosis Congenita
